# medial fin morphogenesis

Organism: Danio rerio
Source: ZFIN single-gene phenotypes, by affected structure or process
Aspect: biological process

The process in which the anatomical structures of the medial fin are generated and organized. A medial fin is an unpaired fin of fish, usually located dorsomedially or ventromedially and primarily used for stability while swimming.

Genes whose perturbation gives this phenotype (10):
- fbn3 (fibrillin 3): (process quality) WT + MO3-fbn2b ZDB-PUB-100427-24
- fras1 (Fraser extracellular matrix complex subunit 1): (process quality) fras1<te262d/te262d> ZDB-PUB-100427-24; (process quality) fras1<tm95b/tm95b> ZDB-PUB-100427-24; (process quality) WT + MO2-fras1 ZDB-PUB-100427-24
- frem1a (Fras1 related extracellular matrix 1a): (process quality) WT + MO2-frem1a ZDB-PUB-100427-24; (process quality) frem1a<fr23/fr23> ZDB-PUB-100427-24
- frem2a (FRAS1 related extracellular matrix 2a): (process quality) frem2a<ta90/ta90> ZDB-PUB-100427-24; (process quality) WT + MO1-frem2a ZDB-PUB-100427-24
- frem2b (FRAS1 related extracellular matrix 2b): (process quality) WT + MO1-frem2b ZDB-PUB-100427-24
- furina (furin, paired basic amino acid cleaving enzyme a): (process quality) furina<td204e/td204e> ZDB-PUB-100427-24
- grip2a (glutamate receptor interacting protein 2a): (process quality) WT + MO1-grip2a ZDB-PUB-100427-24
- hmcn1 (hemicentin 1): (process quality) hmcn1<tq207/tq207> ZDB-PUB-100427-24; (process quality) WT + MO1-hmcn1 ZDB-PUB-100427-24
- itga3b (integrin subunit alpha 3b): (process quality) WT + MO1-itga3b ZDB-PUB-100427-24; (process quality) itga3b<fr21/fr21> ZDB-PUB-100427-24
- lama5 (laminin subunit alpha 5): (process quality) lama5<tc17/tc17> ZDB-PUB-100427-24

Further genes annotated to more specific terms (3):
- apc (APC regulator of WNT signaling pathway)
- col22a1 (collagen, type XXII, alpha 1)
- akt2 (AKT serine/threonine kinase 2)

Identifier: GO:0035141
Synonyms: median fin morphogenesis; unpaired fin morphogenesis
Parent terms: is a fin morphogenesis; part of medial fin development
Child terms with annotated genes: embryonic medial fin morphogenesis (3); dorsal fin morphogenesis (1); caudal fin morphogenesis (2); anal fin morphogenesis (1)
